Signature: Stomach_Hofsli05_25genes
Species: Homo sapiens
Database: GeneSigDB
Description: Table 2c. Genes significantlya regulated by (c) HGF and not by gastrin HGF=hepatocyte growth factor. a Significantly (P0.05) differentially expressed genes with a microarray ratio <0.8 or >1.25 using the two-step procedure outlined in the Materials and Methods section. b GenBank accession number. Listed are genes with functions relevant in cancer biology. The remaining genes with other or unknown functions are listed in Supplementary Data. The gastrin data are based on samples from two biological experiments  of which one sample was hybridised once  and the other twice. The HGF data are based on samples from two biological experiments  which both were hybridised twice. c Microarray ratio (treated/untreated cells).
Tissue: Stomach
Study organism: Human
Platform: Custom cDNA Array
Source paper: PMID 15846300, Table2c1

Genes (24):
MAT2A, DSP, GSK3B, SOCS2, TNFRSF11B, SDC4, JUND, ELK4, PDGFRA, PPP1R12B, BDNF, COL1A2, ACTG2, TIMP3, WT1, TSC22D1, PCDH1, MAPK4, CD58, RB1CC1, CDC6, CD164, TOB1, IGF2R
